Relations of Homo sapiens ADRB3 in MSigDB transcription factor motif sets, through Pathway Commons

ADRB3 has its expression controlled by ETS2.